reactive nitrogen species metabolic process
Homo sapiens, Harmonizome dataset GO Biological Process Annotations 2015

The chemical reactions and pathways involving a reactive nitrogen species. (Gene Ontology, GO_2001057)

Link: http://amigo.geneontology.org/amigo/term/GO:2001057
Set type: biological process

Genes (30):
CYP1B1, CPS1, WASL, RORA, SPR, AKT1, ARG2, CAV1, DNM2, DDAH2, GCHFR, NOS2, P2RX4, DHFR, MTARC1, LYPLA1, NOSTRIN, HSP90AA1, SLC7A2, PRKG2, NQO1, GCH1, MTARC2, NOSIP, POR,
PTS, NOS1, TLR2, ZDHHC21, NOS3
